Organism: Homo sapiens
Source: Probes & Drugs

Targets (8):
- ABCG2 (ATP binding cassette subfamily G member 2 (JR blood group)): biochemical pActivity 4.85; cellular pActivity 6.86
- UGT1A1 (UDP glucuronosyltransferase family 1 member A1): cellular pActivity 6.01
- DPP4 (dipeptidyl peptidase 4): biochemical pActivity 4.52
- PRMT6 (protein arginine methyltransferase 6): biochemical pActivity 4.65
- ABCB1 (ATP binding cassette subfamily B member 1): cellular pActivity 4.02
- IDH1 (isocitrate dehydrogenase (NADP(+)) 1): biochemical pActivity 5.09; cellular pActivity 4.11
- ABCC1 (ATP binding cassette subfamily C member 1 (ABCC1 blood group)): cellular pActivity 4.26
- PTPN1 (protein tyrosine phosphatase non-receptor type 1): inhibitor; biochemical pActivity 4.72

Compound: Licochalcone A
